Disease: Hodgkin Disease
Species: Homo sapiens
Database: DisGeNET, all sources
UMLS: C0019829
Class: Neoplastic Process

Score 0.3 or more (22):
REL, GATA3, KLHDC8B, TNFRSF8, PVT1, CD274, NFKBIA, CFLAR, GSTP1, SOCS1, CDK2, IFNA2, TNFAIP3, UGT1A1, CSF3, PTPN1, GAP43, ITK, RELN, MTHFD2, GAL, NRSN1

Score 0.1 to 0.3 (79):
IL13, FAS, ATM, HLA-DRB1, POU2AF1, TCF3, CCHCR1, FASLG, CASP10, RASGRP1, AHI1, ALB, ALK, BAK1, CCND1, BCL2, BCL6, CD19, MS4A1, CDKN2A, COL11A2, DKC1, DTNB, EPO, HLA-DRA,
HLA-DRB9, IGH, IL2, IL6, IL10, JAK2, LPP, MDM2, MICB, MYC, NCK1, PAX5, PBX2, PDCD1, PRKCD, PSMB9, CCL17, TCF4, TRBV20OR9-2, TNF, TP53, COL14A1, PRRC2A, BAG6, PDLIM7,
HBS1L, SP140, ELL2, CLEC16A, SMUG1, PTPN22, NCAPH2, RTEL1, KRT20, RNF43, ULK4, ACOXL, GRAMD1B, NCOA5, LY6G6D, CLSTN2, AAGAB, VWA7, MPIG6B, LY6G6C, BMF, CIB3, HLA-DPA3, GATA3-AS1, REL-DT,
ACOXL-AS1, GGNBP1, MIR4435-2HG, TH2LCRR

Score below 0.1, mostly text-mined (798):
BCL3, FUT4, HLA-A, IL4, CDKN1A, NPM1, SOAT1, MIR155, BCR, CRP, EZH2, GSTT1, IFNG, PIK3CD, STAT3, STAT6, H3P10, AKT1, ACE, FCGR3A, HLA-DPB1, IL5, IL12B, NFKB1, ABCB1,
PIK3CA, PIK3CB, PIK3CG, PTH, TNFSF8, CD40LG, PCNA, TGFB1, TIMP1, FGF23, BCL10, TBC1D9, HPGDS, SOST, AICDA, IFNL3, BAX, PRDM1, CD28, CD34, CD40, CD79B, CDKN1B, CDKN2B, CCR4,
CCR5, COL15A1, FCER2, IL1A, IL1B, IL3RA, IRF4, KIT, LGALS1, LPL, CD99, MMP9, PIM1, PON1, POU2F2, PTPRC, PTX3, CLIP1, SCT, CCL2, CCL11, CCL22, SLC22A2, TP73, TRAF1,
VDR, VEGFA, IGHV3-69-1, MAGEH1, IGK, HAMP, MIR155HG, LOC102723407, LOC102724971, ANGPT1, XIAP, BMI1, CASP3, CD27, CD70, CR2, CCN2, CTLA4, DPP4, ERBB2, ETFA, FCGR3B, FGF2, FOXO1, GABPA,
GPT, GRM5, GSTM1, GZMB, IFI27, IL3, IL4R, IL12A, TNFRSF9, IL18, CXCL10, JUN, KDR, MET, MSX1, MUC1, MYD88, NFE2L2, NOTCH1, SERPINE1, PSMD9, SDC1, SPI1, STAT5A, TLR4,
TM7SF2, TRAF3, XRCC1, ZAP70, CDR3, ZNRD2, DCTN6, CHEK2, ZHX2, DICER1, AGO2, IGHV3OR16-7, TMED7, ALLC, SLC12A9, ARHGAP24, TCHHL1, RPTN, TICAM2, HRNR, TMED7-TICAM2, H3P23, ACP3, ACTB, ADAM10,
AGER, AHSG, ALOX5, APOE, AR, BCL2L1, TNFRSF17, BDNF, BLMH, CXCR5, BTK, DDR1, CALCR, CALR, CD247, CD14, CD80, CD44, CD68, CDC25A, CDC25C, CDKN3, CHI3L1, CCR3, CCR7,
CSF1, CSF2, CUX1, CX3CR1, ATN1, ETS1, FGFR2, FOXC1, FOS, GH1, GJB2, GLO1, CXCR3, HARS1, HTT, HFE, HGF, HIF1A, HLA-G, HP, HSPA4, TNC, ID2, IGF1, IGL,
IL2RA, IL7, CXCL8, IL13RA2, IDO1, JAK1, JUNB, LAIR1, LEP, LTA, LTB, SH2D1A, MGMT, MGP, MKI67, MMP2, MRC1, MT-CO2, NFKB2, NME1, TNFRSF11B, OTX2, P4HB, REG3A, SERPINA5,
PECAM1, PIK3R1, PLK1, MAPK1, MAPK3, PTEN, PTGS2, RAG1, RAG2, REN, RXRA, S100A12, CCL5, CXCL12, SRSF5, SHBG, SLC6A8, SNAP25, SST, STAT1, STAT5B, TRG, TFRC, TIMP2, TNFRSF1B,
TNNI3, UCHL1, VIM, TNFRSF6B, ASAP2, ARHGEF7, SELENBP1, HGS, CD163, KL, HERPUD1, HDAC9, TNFSF13B, MRPS30, PPARGC1A, PAPOLA, PSIP1, PDAP1, TUSC2, KLRK1, NINL, RYBP, PRAME, PART1, FOXP1,
B3GAT1, ASAP1, BCL11A, MTPAP, MIB1, ACE2, HDAC11, PDCD1LG2, HDAC10, GLIS2, SLCO6A1, GSTK1, ENHO, LOC390714, MIR21, MEF2B, KLRC4-KLRK1, COMMD3-BMI1, IFNL4, PCAT2, LOC105379528, MTCO2P12, LINC02605, ABL1, ACVRL1,
ADARB1, ADD1, ADM, AGRP, ALOX15, AMPD1, ANGPT2, ANXA1, ANXA5, ANXA6, BIRC3, BIRC5, APOB, APOC3, ABCC6, ARHGDIB, RHOH, ARR3, STS, ATF1, ATR, B2M, BAD, BCL2L2, BGLAP,
BRCA1, BRAF, BRCA2, BSG, SERPING1, FMNL1, CASR, CBFA2T3, CCND2, CD5, CD86, CD37, CD38, CD58, CD63, CD79A, CDH13, CDK4, CDKN2C, CETP, CHEK1, FOXN3, CLU, CLTA, CNR1,
COL4A2, MAP3K8, CREB1, CSE1L, CTNNB1, CTNND1, CXADR, CYLD, CYP2C9, CYP3A4, DAP, DCC, DCT, DDIT3, DECR1, DNASE1, DRD3, E2F3, E2F6, EBF1, EGR1, EIF2S1, EIF4E, ELANE, ELF3,
EMP1, SLC29A1, EPHA3, EPHA7, EPHB2, ERG, ESR2, FABP4, FBN1, FCGRT, FGF13, FGFR3, FHIT, FKBP4, FOXD1, FOXO3, FLNA, FLNB, FLT4, FOSB, MTOR, FSHMD1A, KDSR, GAPDH, GAS6,
GC, GCG, MSTN, GDNF, GEM, GFER, GHRH, GLP1R, GNA12, GRM1, CXCL3, GSTA1, GTF2H4, GUCY2D, HBB, HCLS1, HDAC1, HEXA, HIP1, HLA-B, HLA-C, MNX1, HLA-DOA, HLA-DQB1, HLX,
HMGB1, HMOX1, HOXB9, HTC2, HTR5A, ICAM1, IGFBP7, IGKV@, IL2RB, IL6R, IL9, IL10RA, IL11RA, IL17A, IRF5, ISG20, ISL1, ITGA2B, ITGAL, ITGB3, JUND, KIR2DS1, KIR3DL1, KIR3DL2, KIR3DS1,
TNPO1, KRAS, LAG3, STMN1, LBP, LBR, LDLR, LGALS3, LGALS9, LIPC, LMO2, LPA, LY75, MXD1, MAL, MAOA, MAZ, MBL2, MC1R, MCC, MCL1, ADAM11, MDK, MEF2A, BORCS8-MEF2B,
MEFV, CIITA, CXCL9, MITF, MLH1, KMT2A, MPP1, ABCC1, MSH2, MT1A, MT1B, MT1E, MT1F, MT1G, MT1H, MT1JP, MT1M, MT1L, MT1X, MT2A, MTHFR, MTNR1A, MTNR1B, MTX1, MUTYH,
NBN, NCAM1, SEPTIN2, NEDD9, NFATC1, NFATC2, NFKBIE, NGF, NGFR, NKX2-2, NPAT, NPC1, NPPA, NRAS, OGG1, OPCML, PAEP, PAFAH1B1, PAK3, PC, PDGFRA, ENPP2, SLC26A4, PENK, PF4,
PIK3R2, PITX3, PLAU, PML, PMP22, PMS1, POU4F3, PPP1R1A, PRKAR1A, MAPK7, PRL, PROS1, PRSS3, PSMD12, PTPN2, PTPN11, PVALB, MOK, RANBP2, RANGAP1, RAP1A, RASGRF1, RELB, RENBP, RET,
RING1, RLN2, RMRP, BRD2, RPS2, RPS19, SATB1, SCD, CCL3, CCL4, CCL8, CCL20, SELL, SFPQ, SIX1, SKI, SLN, SLPI, FSCN1, SOX1, SOX11, SPG7, SPIB, SPP1, SRY,
SSX1, SSX2, MAP3K7, TAP1, TAP2, TBP, TCOF1, TRA, TRGC1, PRDX2, TERT, TGFBR2, TLR1, TNFRSF1A, TOP2A, TPT1, TRAF2, TRAF5, TRAF6, TRP-AGG2-6, TRPC4, TTR, TNFSF4, TNFRSF4, UCP1,
VEGFC, VWF, WFS1, WNT5A, WT1, XBP1, XPC, XPO1, XRCC3, YWHAE, ALMS1, CXCR4, MIA, PIK3R3, KHSRP, USO1, AOC3, PDE5A, TNFRSF25, URI1, TNFSF13, TNFSF10, PROM1, SPHK1, MCM3AP,
MBD2, NOL3, ARTN, CBFA2T2, EBAG9, DEDD, MSC, CD83, LONP1, ADIPOQ, NAPSA, CCL4L2, BCAR1, NCOR2, RGS6, IKBKE, CD302, DLEC1, NR1I3, HDAC6, BCL2L11, NR1H3, PDIA6, NAMPT, TRIM13,
HCG9, DLEU1, SEMA3A, DLC1, SPON2, PRMT5, NXF1, CIB1, GLRX3, ANP32B, MRPL28, HPSE, SUB1, COPS5, IMMT, SLC27A4, PIM2, UBE2C, RASSF1, POLG2, ZHX1, FNDC3A, HABP4, KDM4C, KDM6B,
ACSBG1, PPP1R13B, SIRT1, SF3B1, SEC14L2, DAPK2, SMPX, CADM1, IL17RA, PRDX5, NIPBL, POT1, IBTK, FGF21, SIGLEC7, NAAA, RABGEF1, POLM, EML4, SLCO1B3, TRAV29DV5, TRAJ60, TRAC, DEXI, DROSHA,
NXT1, ICOS, TBX21, SLC40A1, FOXP3, ASCC1, APH1A, MBTPS2, ISYNA1, NCKIPSD, SIRT6, TRIM33, IMMTP1, TLR9, TERF2IP, DLL4, PPP1R12C, TET2, MAP1S, BATF3, NLRP2, ATF7IP, CMTR2, ALG1, DIABLO,
SCYL1, XPO5, RPTOR, MRTFA, GRHL3, CXCL16, IL21, PAPPA2, TSPYL2, RAPH1, MARCKSL1, MAPKAP1, MORC4, EHMT1, WLS, CYB5B, FCRL4, MIXL1, UQCC2, HAVCR2, UBASH3B, DIXDC1, TSLP, CHRDL1, NAPRT,
BMS1P20, DRAM2, RBM45, HJV, ERFE, MARCHF10, TMPRSS6, ASXL1, RLS1, CYP4Z1, TIGIT, GCSAM, COPD, OR10A4, CYP4V2, H3P44, IL31, NPSR1, CCL4L1, LINC01194, CIMT, MIR122, MIR124-1, MIR150, MIR17,
MIR24-1, MIR26B, MIR27A, MIR9-1, MIR9-2, MIR9-3, MIR17HG, TARP, MIR146B, MT1IP, CXADRP1, MIR421, SSX2B, POTEF, ZGLP1, MICA, TMX2-CTNND1, BCL2L2-PABPN1, ERVW-4, MIR10393, H3P9, H3P42, H3P40
